# escitalopram

Organism: Homo sapiens
Source: Probes & Drugs

Targets (28):
- ADRA1A (adrenoceptor alpha 1A): cellular pActivity 5.24
- ADRA1B (adrenoceptor alpha 1B): inhibitor
- ADRA1D (adrenoceptor alpha 1D): inhibitor
- ADRA2A (adrenoceptor alpha 2A): inhibitor
- ADRA2B (adrenoceptor alpha 2B): inhibitor
- ADRA2C (adrenoceptor alpha 2C): inhibitor
- ALOX15 (arachidonate 15-lipoxygenase): biochemical pActivity 5.2
- CHRM1 (cholinergic receptor muscarinic 1): inhibitor; biochemical pActivity 5.1
- CYP2C19 (cytochrome P450 family 2 subfamily C member 19): biochemical pActivity 5.5
- CYP2C9 (cytochrome P450 family 2 subfamily C member 9): biochemical pActivity 5.5
- CYP2D6 (cytochrome P450 family 2 subfamily D member 6 (gene/pseudogene)): biochemical pActivity 4.65
- CYP3A4 (cytochrome P450 family 3 subfamily A member 4): biochemical pActivity 6.0
- DRD2 (dopamine receptor D2): inhibitor
- DRD3 (dopamine receptor D3): biochemical pActivity 4.7
- HRH1 (histamine receptor H1): inhibitor; biochemical pActivity 5.57; cellular pActivity 5.34
- HTR1A (5-hydroxytryptamine receptor 1A): inhibitor
- HTR2A (5-hydroxytryptamine receptor 2A): inhibitor
- HTR2B (5-hydroxytryptamine receptor 2B): cellular pActivity 4.66
- HTR2C (5-hydroxytryptamine receptor 2C): inhibitor; biochemical pActivity 5.06
- HTR6 (5-hydroxytryptamine receptor 6): biochemical pActivity 8.13
- KCNH2 (potassium voltage-gated channel subfamily H member 2): biochemical pActivity 5.8
- LMNA (lamin A/C): biochemical pActivity 6.1
- NFKB1 (nuclear factor kappa B subunit 1): biochemical pActivity 5.95
- OPRM1 (opioid receptor mu 1): biochemical pActivity 5.38
- RORC (RAR related orphan receptor C): biochemical pActivity 4.45
- SLC6A2 (solute carrier family 6 member 2): biochemical pActivity 4.98
- SLC6A3 (solute carrier family 6 member 3): inhibitor; biochemical pActivity 5.09
- SLC6A4 (solute carrier family 6 member 4): binding agent, inhibitor; biochemical pActivity 8.84; cellular pActivity 8.62; drug target
